# medium-chain fatty-acyl-CoA metabolic process

Organism: Macaca mulatta
Source: Gene Ontology annotations
Aspect: biological process
Evidence codes: IEA electronic annotation

The chemical reactions and pathways involving medium-chain fatty-acyl-CoAs, any derivative of coenzyme A in which the sulfhydryl group is in a thioester linkage with a long-chain fatty-acyl group. A medium-chain fatty acid has an aliphatic tail containing 6 to 12 carbons.

Genes annotated directly (1):
- HSD17B4 (hydroxysteroid 17-beta dehydrogenase 4): involved in, IEA

Further genes annotated to more specific terms (2):
- ACOT7 (acyl-CoA thioesterase 7)
- NUDT7 (nudix hydrolase 7)

Identifier: GO:0036112
Synonyms: medium-chain fatty acyl CoA metabolic process; medium-chain fatty acyl-CoA metabolism
Parent terms: is a fatty-acyl-CoA metabolic process
Child terms with annotated genes: medium-chain fatty-acyl-CoA catabolic process (2)
